Transcription factor: SOX13 (SRY-box transcription factor 13)
Species: Homo sapiens
Database: ChEA3 tissue library, prostate
Content: genes co-expressed with the factor in samples of this tissue

Co-expressed genes (300):
TMEM63A ITPKB MEF2D SLC27A1 CRY2 SEC31B TSPOAP1 TRAPPC12 PLEKHA6 SEMA4C TNS2 SYMPK EXD3 LRP1 DENND2B ARHGEF17 PKD1P6 CORO7 MYO15B DNHD1 PER1 FRMD4A BICRA MLLT6 ANKS3
PACS1 ATG16L2 MAPK8IP3 NFASC POU6F1 VANGL2 STAT6 ACCS NISCH DCHS1 COL27A1 PRDM11 PLEKHM1P1 RERE PLXNB1 NCOR2 SETD1B IRAG1 ACACB DMWD TTLL3 TPCN2 CBFA2T3 PYGM MBD6
NEIL1 SVIL HDAC4 SYT7 DNAH1 KMT2D SH3PXD2A NCKAP5L ELMOD3 CALCOCO1 SPEG ZNF496 CEACAM19 LENG8 OBSL1 BBS1 EP400 PKD1 FBXW4 MAP6 GABBR1 PML MAN2C1 IQSEC1 SNRNP70
TACC2 RP11-192H23.4 JUN BOC CSAD MAN1C1 HDAC5 CACNA1C POGZ UBR4 VSTM4 CACNA1H TNS1 KMT2B DMPK FBXL8 MS4A4E ITIH5 CSRP1 TUBGCP6 HSF4 KATNIP SNED1 COL16A1 NOTCH2
GAB2 HECTD4 ZSCAN18 PABIR3 NUMA1 TSPAN18 AMBRA1 PALM SLC22A20P ACAP1 MYO1F BCAM ADGRA2 ZBTB16 CUX2 PPP1R12B SGSM2 INSYN1 NRXN2 TNRC18 AL590235.1 LTBP3 MCF2L RP11-5A19.5 EEF2K
WNK4 LA16C-431H6.6 TEP1 TSNARE1 RGS12 NATD1 DOCK6 TAGLN TBC1D8 PRKD2 SZT2 ADCY5 MYH7B MAU2 ZNF423 AMDHD1 LTBP4 KANK1 RP11-958N24.1 ARHGAP1 GALNT16 SLC37A2 DTX2P1 C15orf40 PLIN4
SHANK2 C2CD3 TRANK1 PLEKHA7 GATD1 FAIM2 HEMK1 SH2B1 SORBS1 ZBTB4 HIF3A D2HGDH TEAD3 SLC45A3 PRELP ITGA7 CIITA CHRD KSR1 SLC12A4 AKNA HMCN1 VPS13D PNPLA7 SIPA1L3
CGNL1 SFI1 DIP2C SDK2 INSR FBLN1 PPP1R13B PROSER3 CPAMD8 ADAM33 PHLDB3 EBF4 IGHMBP2 COL4A2 PDZRN3 GAK SNX33 LARGE1 LMF1 RIN3 RNASE10 NR4A1 PKD1P1 MADD DACH1
LDB3 AMT KIAA1755 CLEC16A SLC8B1 ADCY6 EMILIN1 SLCO2B1 STARD9 FOS CRAMP1 FAM193B HIC1 PARVA KANSL3 LCAT VIPR1 MYH11 GALNT17 CBX7 TRIM8 WDFY4 BBS5 ARID1A CREBBP
TCF7L1 SRRM2 LIMS2 TSKU RGMA KDM4B CRTC3 PODN CTDSP1 TSC2 HDAC7 PYROXD2 THSD4 FES STAG3L3 NID1 NLRP1 APBA3 SYT17 HSPG2 H6PD SHC2 GGT5 EVA1C PBX1
DENND3 RAB11FIP3 PHF21A JPH2 PIGL PSD4 PTGIS DENND2A FHIP2B TRPM4 RABEP2 TRIM66 PLEKHO2 SMTN CRACR2A PLXNA2 ZNF500 SCAND2P PDGFRB SFSWAP PHLDB1 MACF1 ANO7 IL16 LZTS2
PPP1R12C NLRC3 MGRN1 NBPF14 RTEL1-TNFRSF6B SMARCC2 ANKMY1 PLIN5 GPR161 NRIP2 OBSCN L3MBTL1 TIPE1 GSN NBPF9 IGSF9B AC004813.1 CDHR5 SAMD4B RP11-274B21.3 SRCAP VMAC SMPD3 WASH2P LY6G5B
